PMC9314667-Table 1.xlsx-Regulons-SOX6 SOX6
Homo sapiens, Enrichr library Rummagene transcription factors

Study: PMC9314667
Set type: gene sets mined from supplementary tables of open-access papers
Resource: https://rummagene.com/

Genes (102):
CEP170, SLC2A14, ANXA2P2, FYN, DUSP4, RAB8B, LZTS1, DAAM2, DUSP6, TNC, IGF2BP2, SLC1A4, LMBRD1, HMBOX1, ZNF827, TESK2, DCT, PACSIN2, APOD, NIN, SHROOM4, NEDD9, TNIK, PMP2, TFAP2A,
PLP1, SORBS2, MRAS, PLN, USP54, TRIM2, CHL1, GEMIN8, FCGR2C, BCHE, RPS6KA2, FCGR2A, POU3F2, EXTL1, CHCHD10, RHOJ, SOX6, VWA5A, ARHGEF9, ERBB3, S100B, SYN3, AKT3, HSPA2, HMCN1,
TMEM181, MXI1, NLGN1, SEL1L, FMN1, SCRG1, ROPN1B, INSIG2, CD109, KANK1, S100A1, NFATC2, TCF7L1, GPM6B, SHC4, PMP22, ENOX1, SLC2A3, CUX1, MCC, ROPN1, ST8SIA1, SORL1, TMEM229B, CBLB,
LUM, FXYD3, ID4, ANXA2, GAS7, GPC6, SLC35B2, MSC, RTP4, SASH1, FCGR2B, LYST, CARMIL1, SERF2, NCAM1, ADIPOR1, CYTL1, ATP10B, LGI3, TTLL1, MBNL2, RPS6KA5, PTPRZ1, FLRT3, SOX5,
NRP2, MEF2C
